Disease: Partial Agenesis of Corpus Callosum, X-Linked
Species: Homo sapiens
Database: Rat Genome Database disease ontology annotations
Identifier: DOID:9006167
Synonyms: X-LINKED COMPLICATED CORPUS CALLOSUM DYSGENESIS
Parent terms: is a X-linked monogenic disease; is a Partial Agenesis of Corpus Callosum
Evidence codes: EXP inferred from experiment; IAGP association of genotype and phenotype

Genes annotated directly (1):
- L1CAM (L1 cell adhesion molecule): EXP from CTD; IAGP from OMIM; IAGP from ClinVar PMID:10797421; 5 more
